# calcium:monoatomic cation antiporter activity involved in regulation of postsynaptic cytosolic calcium ion concentration

Organism: Mus musculus
Source: Gene Ontology annotations
Aspect: molecular function
Evidence codes: IEA electronic annotation; ISO sequence orthology

Any calcium:cation antiporter activity that is involved in regulation of postsynaptic cytosolic calcium ion concentration.

Genes annotated directly (2):
- Slc8a2 (solute carrier family 8 (sodium/calcium exchanger), member 2): enables, ISO
- Slc8a3 (solute carrier family 8 (sodium/calcium exchanger), member 3): enables, ISO; IEA

Identifier: GO:1905060
Synonyms: calcium:cation antiporter activity involved in regulation of postsynaptic cytosolic calcium ion levels
Parent terms: is a calcium:monoatomic cation antiporter activity
